Transcription factor: PBX2 (PBX homeobox 2)
Species: Homo sapiens
Database: ChEA3 tissue library, brain
Content: genes co-expressed with the factor in samples of this tissue

Co-expressed genes (300):
EEF2, PRRC2A, TRIM28, ATXN2L, MAZ, GANAB, PRKCSH, FASN, BAG6, U2AF2, SRRM2, AGRN, KHSRP, LLGL1, CACNA1H, CNOT12, TTYH3, SF3A2, FADS2, POLR2A, CARM1, FSCN1, SREBF2, RAI1, HNRNPL,
PLXNA1, SF1, PLCG1, PTPRF, UBA1, PLXNB2, EFNA2, AKT1, STRN4, PTPRS, LMNB2, GOLGA2P7, SEPTIN9, NLGN2, TMEM132A, CDH24, KDM5C, HNRNPUL1, DOT1L, OBSL1, PRR12, LDB1, LENG8, ILF3, B4GALNT4,
COL18A1, PTK7, TNRC18, GNB1, LAMA5, TSSK5P, TMEM259, FBN3, CNTFR, DBN1, DAG1, SYNGAP1, INTS1, ZNF664, IGLON5, SCRIB, MEGF6, FBXL19, SBF1, CIC, SLC34A3, CELF3, CELSR3, CCAR2, PLPPR3,
FBRS, SCAF1, ATN1, KDM6B, CPSF1, NDST1, GNB2, GNAS, DMPK, VANGL2, DCAF15, NFE2L1, ARFGAP1, SLC39A7, NUMA1, PRRC2B, SRC, RAVER1, WDR6, ISY1-RAB43, CELSR2, ARHGAP33, DDX17, SNRNP70, SLC9A3,
CDK16, LTBP4, AP2B1, ISYNA1, H1-0, CGB7, H1-10, NBEAL2, IGFBP2, SEMA3F, SULF2, SELENON, ZNF512B, RUSF1, HNRNPK, ADAMTS7, GTF2I, SLC7A5, HSPG2, DDX39B, INPPL1, RNF44, EIF4G1, DCHS1, WASH5P,
ZMIZ1, ANAPC2, CALR, CIRBP, CUL7, SEC16A, NACC1, PSMD3, FUS, CCNL2, SLC44A2, AKAP8L, OBSCN, CRB2, EWSR1, NYNRIN, BLTP2, PLD3, FIGNL2, ZC3H7B, HDGF, PITPNM1, MARCKSL1, UPF1, GPSM1,
KB-1269D1.8, PCBP4, BTBD2, SEMA6C, GALNT2, USP5, GPR107, NDOR1, MTA2, ARHGDIA, NOTCH3, ZNF703, PDIA3, ZBTB12, ERF, CDC42BPB, PPDPF, MCL1, TAOK2, LASP1, MGRN1, PLXNB1, MLLT1, CHD4, PKN1,
RAPGEF1, SMARCB1, NES, CHERP, PTBP1, SRCAP, FKBP10, SEC61A1, KIF26A, ZNF316, FAM171A2, WDR86, P4HB, COL2A1, BCL9L, SCARF2, MATCAP1, IGSF3, GIGYF1, NEO1, YAP1, NHSL3, DPYSL5, NEURL4, CACNG4,
CACNG7, CAPN1, COL26A1, CAMSAP3, FZR1, APC2, ZMIZ2, DDR1, SYMPK, WDR82, SUPT5H, MMP15, L1CAM, UTS2R, HNRNPUL2-BSCL2, MOGS, GNAI2, PRR36, CIZ1, ACIN1, ZNF865, TAF1C, USP19, HDLBP, AL034550.1,
PTOV1, YBX1, CTB-60B18.23, JUP, MGAT4B, SENP3, ATXN7L3, RGL2, CPXM1, LPCAT1, DPYSL3, SLC25A29, HNRNPUL2, FAM168B, EIF4H, LMNTD2, BCAM, LRCH4, TAF15, SPINT1, ABL1, MEGF8, MAST2, KDELR1, CCDC85C,
SSBP3, GRAMD1A, RAD23B, SGSM2, EXOC7, TRAF4, PACS1, GBF1, GPC2, ADAMTS10, CSNK1D, KMT2D, SMARCA4, CSNK1E, LRP5, EVL, ZFAND3, PXDN, SND1, TCF3, LRRC4B, LSM14B, CYTH2, SBK1, MIB2,
MAGED4, ANO9, HDAC10, BSG, MT-ND5, SLC35E2B, RALGDS, SCAP, KLHL17, PPAN-P2RY11, CHD3, APH1A, RALY, SMG5, KIRREL1, ACADVL, PKD1P1, PTPRU, CDC42BPG, PRAG1, TUBB3, ADCY6, DYNLL2, TMEM94, TNPO2
